microRNA set: somatic recombination of immunoglobulin gene segments
Species: Mus musculus
Database: miEAA, miRPathDB GO Biological process mature

microRNAs (1):
- mmu-miR-3078-5p
